GO term: protein K27-linked ubiquitination
Species: Mus musculus
Database: Gene Ontology annotations
Description: A protein ubiquitination process in which a polymer of ubiquitin, formed by linkages between lysine residues at position 27 of the ubiquitin monomers, is added to a protein.
Identifier: GO:0044314
Synonyms: protein K27-linked polyubiquitination
Parent terms: is a protein polyubiquitination
Aspect: biological process
Evidence codes: IDA direct assay; IEA electronic annotation; ISO sequence orthology; ISS sequence or structural similarity

Genes annotated directly (3):
- Trim21 (tripartite motif-containing 21): involved in, ISO
- Ube2s (ubiquitin-conjugating enzyme E2S): involved in, ISS; ISO
- Wsb1 (WD repeat and SOCS box-containing 1): involved in, IDA (has input Lrrk2) PMID:27273569

Genes annotated directly: acts upstream of or within, ISO (4):
- Kcmf1 (potassium channel modulatory factor 1)
- Otud4 (OTU domain containing 4)
- Ubl7 (ubiquitin-like 7 (bone marrow stromal cell-derived))
- Ate1 (arginyltransferase 1)

Genes annotated directly: involved in, ISS; IEA; ISO (7):
Rnf126 Ube2t Ubr4 Rnf6 Trim10 Trim62 Rnf185

Genes annotated directly: involved in, IEA; ISO (4):
- Rbx1 (ring-box 1)
- Marchf5 (membrane associated ring-CH-type finger 5)
- Amfr (autocrine motility factor receptor)
- Prkn (parkin RBR E3 ubiquitin protein ligase)
